Organism: Mus musculus
Source: miEAA, NPInter mature

microRNAs (2):
mmu-miR-103-3p, mmu-miR-3473a

microRNA set: TRAF3
